Organism: Homo sapiens
Source: Harmonizome dataset Sanger Dependency Map Cancer Cell Line Proteomics
Set type: cell line
Association: gene-cell line associations by differential expression of genes across cell lines
Measurement: protein expression by mass spectrometry

Higher abundance (98):
CCNK CFAP36 UNC93B1 CLTB BPGM VPS16 AURKB SMAD3 CDCA5 EGLN1 PCDHB4 CAPNS1 TMF1 CCDC71 KRT72 DICER1 LOC105373271 ERI1 ALDH16A1 OTUD7B BAK1 GSK3A TRIM23 SIPA1 RAB33B
ALDH5A1 FGF11 PPL AQR RARS2 DDB2 CAVIN2 CNOT10 KIF20B CAPN1 AKAP9 EML2 MED22 TOM1L2 TRHDE ERVK-5 ACAD10 GLTP CCDC85C GDPD3 NBAS RABL3 BCAT2 ALDH1L1 CSNK1A1
PPP1R13L HSPBP1 POLG BRAT1 SRC MYH14 EXOC2 WDR48 EVPL HSP90AA4P HELZ DDX39A PRKD2 GALNT1 SCAF8 CTR9 TACC1 PDRG1 EPB41L1 ACOX1 KRT13 DHX29 SNX15 PLCG1 LOC105376613
FAM186A CCSER2 NKIRAS2 ERCC4 PLD2 ANXA9 KBTBD2 THEM6 PCSK2 PRDM15 TSR1 PKN2 TBCD MCAT EXOC5 SETX COASY TAF7 DUS3L UHRF2 PDLIM5 PIEZO1 BCHE

Lower abundance (96):
AHR, AKAP8, AKAP8L, ALDH1A2, ALDH7A1, ALYREF, AP2A2, ARHGAP29, ARHGAP4, ATN1, ATP2C1, BCL7C, BMS1, CAPN5, CBL, CCDC51, CCNB1, CTSA, DBN1, DDX52, DIMT1, DTX3L, EIF2B1, EXOSC1, EXOSC2,
EXOSC8, FAM3A, FNBP4, HNRNPD, HNRNPDL, HPCAL1, IGF2BP2, JCAD, KAT8, KEAP1, LOC646626, MACF1, MDC1, MED30, MICAL2, MPHOSPH10, MRPS14, MTFR1, MYADM, NAA35, NCOA5, NDC80, NDUFAF2, NEDE, NFIB,
NGLY1, NIFK, NISCH, NOC2L, NOL11, NOP14, NUCLEOLIN, OPTN, OSBPL8, PALS2, PBXIP1, PDP1, PIK3R2, PPAN, PPIG, PRIM1, PSMD10, PTPN23, PUS1, RAP1A, RBM17, RBMS1, RGS10, RNF5, RPL37A,
SIGIRR, SIL1, SLC30A9, SLC6A16, SMAD4, SMNDC1, SNRPE, SRRM1, STAG1, TAB2, TERF2IP, TIA1, TICRR, TIMM22, TNPO2, TRIM65, WDR5, WDR74, WSCD1, XRCC4, ZW10

Gene list: SW780
cell line derived from Bladder Carcinoma Tumour (Cell Model Passports, SIDM01160)
Link: https://cellmodelpassports.sanger.ac.uk/passports/SIDM01160
